GO0032417 positive regulation of sodium:hydrogen antiporter activity
Mus musculus, miEAA, miRWalk GO mature

microRNAs (3):
- mmu-miR-541-5p
- mmu-miR-297a-5p
- mmu-miR-26a-5p
